# SMG5

Organism: Homo sapiens
Source: miEAA, NPInter mature

microRNAs (8):
hsa-miR-106b-3p, hsa-miR-1278, hsa-miR-130b-3p, hsa-miR-193b-3p, hsa-miR-331-3p, hsa-miR-449b-3p, hsa-miR-671-3p, hsa-miR-708-3p
